Organism: Homo sapiens
Source: Enrichr library lncHUB lncRNA Co-Expression
Set type: genes whose expression correlates most with the named gene across public RNA-seq samples
Resource: https://amp.pharm.mssm.edu/lnchub/

Genes (100):
- ADGRL3 (adhesion G protein-coupled receptor L3)
- ARHGEF9 (Cdc42 guanine nucleotide exchange factor 9)
- ARL10 (ARF like GTPase 10)
- ATP6V0A4 (ATPase H+ transporting V0 subunit a4)
- B3GAT1 (beta-1,3-glucuronyltransferase 1)
- BAALC (BAALC binder of MAP3K1 and KLF4)
- BLID (BH3-like motif containing, cell death inducer)
- BSND (barttin CLCNK type accessory subunit beta)
- C1QL1 (complement C1q like 1)
- C2orf80 (chromosome 2 open reading frame 80)
- CA10 (carbonic anhydrase 10 (inactive))
- CACNG4 (calcium voltage-gated channel auxiliary subunit gamma 4)
- CADM2 (cell adhesion molecule 2)
- CDR1 (cerebellar degeneration related 1)
- CLASP2 (cytoplasmic linker associated protein 2)
- CNTNAP5 (contactin associated protein family member 5)
- CR1L (complement C3b/C4b receptor 1 like)
- DNAJC18 (DnaJ heat shock protein family (Hsp40) member C18)
- DNER (delta/notch like EGF repeat containing)
- DNM3 (dynamin 3)
- DSCAM (DS cell adhesion molecule)
- DSCAML1 (DS cell adhesion molecule like 1)
- FAM184B (family with sequence similarity 184 member B)
- FYN (FYN proto-oncogene, Src family tyrosine kinase)
- GLRB (glycine receptor beta)
- GPR17 (G protein-coupled receptor 17)
- GPRC6A (G protein-coupled receptor class C group 6 member A)
- GRIA3 (glutamate ionotropic receptor AMPA type subunit 3)
- GRID2 (glutamate ionotropic receptor delta type subunit 2)
- GSX1 (GS homeobox 1)
- IGSF21 (immunoglobin superfamily member 21)
- IGSF9B (immunoglobulin superfamily member 9B)
- KIF21A (kinesin family member 21A)
- KIF3A (kinesin family member 3A)
- KLRC3 (killer cell lectin like receptor C3)
- KLRC4 (killer cell lectin like receptor C4)
- LIMS2 (LIM zinc finger domain containing 2)
- LIN7A (lin-7 cell polarity scaffold A)
- LINGO1 (leucine rich repeat and Ig domain containing 1)
- LOC107983987 (small integral membrane protein 34B)
- LRRTM2 (leucine rich repeat transmembrane neuronal 2)
- LSAMP (limbic system associated membrane protein)
- LYRM7 (LYR motif containing 7)
- METRN (meteorin, glial cell differentiation regulator)
- MMP16 (matrix metallopeptidase 16)
- NCAM1 (neural cell adhesion molecule 1)
- NEU4 (neuraminidase 4)
- NIM1K (NIM1 serine/threonine protein kinase)
- NLGN3 (neuroligin 3)
- NLGN4X (neuroligin 4 X-linked)
- NRXN2 (neurexin 2)
- NTRK3 (neurotrophic receptor tyrosine kinase 3)
- ODAD3 (outer dynein arm docking complex subunit 3)
- OLIG1 (oligodendrocyte transcription factor 1)
- OLIG2 (oligodendrocyte transcription factor 2)
- OPCML (opioid binding protein/cell adhesion molecule like)
- PCDHGA10 (protocadherin gamma subfamily A, 10)
- PCDHGA4 (protocadherin gamma subfamily A, 4)
- PCDHGA5 (protocadherin gamma subfamily A, 5)
- PCDHGA6 (protocadherin gamma subfamily A, 6)
- PCDHGA8 (protocadherin gamma subfamily A, 8)
- PCDHGA9 (protocadherin gamma subfamily A, 9)
- PCDHGB1 (protocadherin gamma subfamily B, 1)
- PCDHGB3 (protocadherin gamma subfamily B, 3)
- PCDHGB4 (protocadherin gamma subfamily B, 4)
- PCDHGC4 (protocadherin gamma subfamily C, 4)
- PLPPR1 (phospholipid phosphatase related 1)
- PNMA8C (PNMA family member 8C)
- PPARGC1A (PPARG coactivator 1 alpha)
- PSIP1 (PC4 and SRSF1 interacting protein 1)
- PURG (purine rich element binding protein G)
- RAP2A (RAP2A, member of RAS oncogene family)
- RIMS1 (regulating synaptic membrane exocytosis 1)
- RUFY3 (RUN and FYVE domain containing 3)
- SCN1A (sodium voltage-gated channel alpha subunit 1)
- SCRG1 (stimulator of chondrogenesis 1)
- SHISA7 (shisa family member 7)
- SLC19A4P (solute carrier family 19 member 4, pseudogene)
- SLC35F1 (solute carrier family 35 member F1)
- SLITRK2 (SLIT and NTRK like family member 2)
- SMIM34 (small integral membrane protein 34)
- SNAPC3 (small nuclear RNA activating complex polypeptide 3)
- SNTB1 (syntrophin beta 1)
- SPINT4 (serine peptidase inhibitor, Kunitz type 4)
- SPIRE1 (spire type actin nucleation factor 1)
- ST8SIA5 (ST8 alpha-N-acetyl-neuraminide alpha-2,8-sialyltransferase 5)
- TBC1D14 (TBC1 domain family member 14)
- TMEM132B (transmembrane protein 132B)
- TMEM132E (transmembrane protein 132E)
- TMEM167A (transmembrane protein 167A)
- TMEM213 (transmembrane protein 213)
- TRIM50 (tripartite motif containing 50)
- TTC9B (tetratricopeptide repeat domain 9B)
- TUBB2B (tubulin beta 2B class IIb)
- VSTM2B (V-set and transmembrane domain containing 2B)
- WDR17 (WD repeat domain 17)
- WSCD1 (WSC domain sialate O sulfotransferase 1)
- YAF2 (YY1 associated factor 2)
- ZDHHC21 (zDHHC palmitoyltransferase 21)
- ZNF555 (zinc finger protein 555)

Set: OPCML-IT2
